Organism: Homo sapiens
Source: miEAA, miRTarBase mature

microRNAs (49):
- hsa-miR-200b-5p
- hsa-miR-29b-3p
- hsa-miR-200a-5p
- hsa-miR-149-3p
- hsa-miR-887-5p
- hsa-miR-4635
- hsa-miR-30c-2-3p
- hsa-miR-6513-5p
- hsa-miR-193b-3p
- hsa-miR-6788-5p
- hsa-miR-335-5p
- hsa-miR-3121-3p
- hsa-miR-6799-5p
- hsa-miR-29a-3p
- hsa-miR-5692c
- hsa-miR-6785-5p
- hsa-miR-24-3p
- hsa-miR-5692b
- hsa-miR-374b-5p
- hsa-miR-6779-5p
- hsa-miR-6883-5p
- hsa-miR-374a-3p
- hsa-miR-30b-3p
- hsa-miR-3689c
- hsa-miR-101-5p
- hsa-miR-3122
- hsa-miR-4284
- hsa-miR-7977
- hsa-miR-369-3p
- hsa-miR-3913-5p
- hsa-miR-7106-5p
- hsa-miR-488-3p
- hsa-miR-3689b-3p
- hsa-miR-18a-5p
- hsa-miR-361-5p
- hsa-miR-30c-1-3p
- hsa-miR-374a-5p
- hsa-miR-3689a-3p
- hsa-miR-6780a-5p
- hsa-miR-383-3p
- hsa-miR-3148
- hsa-miR-450a-1-3p
- hsa-miR-873-5p
- hsa-miR-29c-3p
- hsa-miR-6871-3p
- hsa-miR-4746-3p
- hsa-miR-1273h-5p
- hsa-miR-4728-5p
- hsa-miR-5682

microRNA set: WWTR1
